Organism: Caenorhabditis elegans
Source: Gene Ontology annotations
Aspect: biological process
Evidence codes: IMP mutant phenotype

Genes annotated directly (1):
- eat-6 (Sodium/potassium-transporting ATPase subunit alpha): involved in, IMP PMID:8613772

GO term: establishment or maintenance of transmembrane electrochemical gradient
The directed movement of ions to establish or maintain an electrochemical gradient across a membrane by means of some agent such as a transporter or pore.
Identifier: GO:0010248
Parent terms: is a monoatomic ion transmembrane transport
